Organism: Homo sapiens
Source: TransmiR v3, ChIP-seq

Level 1: binding at a predicted promoter (27):
hsa-mir-4666a, hsa-mir-483, hsa-mir-3648-2, hsa-mir-6724-2, hsa-mir-3648-1, hsa-mir-10396a, hsa-mir-7159, hsa-mir-144, hsa-mir-3605, hsa-mir-4257, hsa-mir-6741, hsa-mir-3137, hsa-mir-10401, hsa-mir-4537, hsa-mir-6724-4, hsa-mir-4732, hsa-mir-6724-3, hsa-mir-451a, hsa-mir-3143, hsa-mir-4507, hsa-mir-4539, hsa-mir-6724-1, hsa-mir-12136, hsa-mir-760, hsa-mir-4437,
hsa-mir-4538, hsa-mir-10396b

Level 2: binding at a promoter supported by high-throughput data (11):
- hsa-mir-4512
- hsa-mir-6079
- hsa-mir-30e
- hsa-mir-4485
- hsa-mir-30c-1
- hsa-mir-1302-5
- hsa-mir-3177
- hsa-mir-1539
- hsa-mir-223
- hsa-mir-637
- hsa-mir-937

Transcription factor: CDC73 (cell division cycle 73)
